microRNA set: ER retention sequence binding (GO:0046923)
Species: Homo sapiens
Database: miEAA, GO Annotations indirect mature

microRNAs (145):
- hsa-let-7b-5p
- hsa-miR-1-3p
- hsa-miR-100-5p
- hsa-miR-103a-3p
- hsa-miR-106a-3p
- hsa-miR-107
- hsa-miR-1184
- hsa-miR-1193
- hsa-miR-1205
- hsa-miR-122-5p
- hsa-miR-1227-5p
- hsa-miR-124-3p
- hsa-miR-1245b-3p
- hsa-miR-1253
- hsa-miR-1267
- hsa-miR-128-1-5p
- hsa-miR-128-2-5p
- hsa-miR-1297
- hsa-miR-130a-3p
- hsa-miR-130b-3p
- hsa-miR-150-3p
- hsa-miR-17-3p
- hsa-miR-1825
- hsa-miR-186-5p
- hsa-miR-188-5p
- hsa-miR-1915-3p
- hsa-miR-1976
- hsa-miR-19a-3p
- hsa-miR-200c-5p
- hsa-miR-20b-3p
- hsa-miR-2114-5p
- hsa-miR-215-3p
- hsa-miR-216a-5p
- hsa-miR-224-5p
- hsa-miR-26a-1-3p
- hsa-miR-26a-2-3p
- hsa-miR-26a-5p
- hsa-miR-26b-5p
- hsa-miR-301a-3p
- hsa-miR-301b-3p
- hsa-miR-3130-3p
- hsa-miR-3133
- hsa-miR-3135b
- hsa-miR-3140-5p
- hsa-miR-3153
- hsa-miR-3158-5p
- hsa-miR-3163
- hsa-miR-3182
- hsa-miR-3190-5p
- hsa-miR-3194-5p
- hsa-miR-320a-3p
- hsa-miR-324-3p
- hsa-miR-331-3p
- hsa-miR-340-5p
- hsa-miR-34c-3p
- hsa-miR-3622a-3p
- hsa-miR-3652
- hsa-miR-3664-5p
- hsa-miR-3666
- hsa-miR-367-5p
- hsa-miR-3675-3p
- hsa-miR-3926
- hsa-miR-3944-5p
- hsa-miR-423-3p
- hsa-miR-4251
- hsa-miR-4252
- hsa-miR-4260
- hsa-miR-4279
- hsa-miR-4295
- hsa-miR-4308
- hsa-miR-432-3p
- hsa-miR-4423-5p
- hsa-miR-4427
- hsa-miR-4430
- hsa-miR-4433a-3p
- hsa-miR-4434
- hsa-miR-4465
- hsa-miR-4480
- hsa-miR-4501
- hsa-miR-4516
- hsa-miR-452-3p
- hsa-miR-4531
- hsa-miR-454-3p
- hsa-miR-4668-5p
- hsa-miR-4676-5p
- hsa-miR-4722-3p
- hsa-miR-4726-3p
- hsa-miR-4744
- hsa-miR-4778-5p
- hsa-miR-4786-3p
- hsa-miR-4786-5p
- hsa-miR-4797-5p
- hsa-miR-4802-3p
- hsa-miR-4999-3p
- hsa-miR-500b-3p
- hsa-miR-504-3p
- hsa-miR-513b-3p
- hsa-miR-5197-3p
- hsa-miR-520f-5p
- hsa-miR-544a
- hsa-miR-548ad-3p
- hsa-miR-548c-3p
- hsa-miR-548s
- hsa-miR-550a-3p
- hsa-miR-5571-5p
- hsa-miR-5579-5p
- hsa-miR-5585-3p
- hsa-miR-5588-3p
- hsa-miR-5683
- hsa-miR-5703
- hsa-miR-575
- hsa-miR-600
- hsa-miR-615-3p
- hsa-miR-6501-5p
- hsa-miR-6504-3p
- hsa-miR-6513-3p
- hsa-miR-6515-3p
- hsa-miR-660-3p
- hsa-miR-6727-3p
- hsa-miR-6733-5p
- hsa-miR-6739-5p
- hsa-miR-6747-3p
- hsa-miR-6762-5p
- hsa-miR-6764-5p
- hsa-miR-6770-5p
- hsa-miR-6773-3p
- hsa-miR-6791-3p
- hsa-miR-6802-3p
- hsa-miR-6807-5p
- hsa-miR-6829-3p
- hsa-miR-6840-3p
- hsa-miR-6845-5p
- hsa-miR-6858-3p
- hsa-miR-6872-3p
- hsa-miR-6879-3p
- hsa-miR-6884-3p
- hsa-miR-744-3p
- hsa-miR-769-3p
- hsa-miR-7977
- hsa-miR-8062
- hsa-miR-8069
- hsa-miR-877-3p
- hsa-miR-922
- hsa-miR-92a-3p
- hsa-miR-96-5p
